Set: Epiblast Cell Embryo Human
Species: Homo sapiens
Database: Enrichr library CellMarker 2024
Set type: marker genes of a cell type
Resource: http://bio-bigdata.hrbmu.edu.cn/CellMarker/

Genes (92):
BTLA, IFITM1, LDLRAP1, BCOR, RASD1, SOX2, DND1, VENTX, PBX3, USP28, NLRP9, ZSCAN10, SLC25A12, ACE, FBP1, HESX1, CDHR1, GUCA1A, APOBEC3D, PIM2, DPPA2, UNC5B, DPPA4, GCK, CPT1A,
FGF4, SERPINB6, CAMKV, CORIN, CHST2, LIM2, APOBEC3C, ETV4, PLA2G4F, ST6GALNAC3, TENT5B, MAP4K1, ASH2L, RRAD, KLF17, FAM234A, MUC4, VSNL1, SAT1, ZIC3, NANOG, TNFRSF8, GPRC5C, PRDM14, SH3PXD2A,
WNT3, SHPK, LAPTM4B, DOCK6, MAN1C1, GDF3, UTF1, PITPNM2, ETV1, ANKRD45, HEY2, NGEF, CXCL12, NODAL, SLC16A9, ARGFX, NRBP2, TBC1D16, IGSF1, SERINC5, PSORS1C2, CBFA2T2, UBTD1, CAPG, FAM124A,
UPP1, CREBL2, ATP8B2, CCDC80, CASP8, PRUNE2, ABHD12B, MT1X, IL23A, POU5F1, SUSD2, ZYG11A, DPPA5, TRIM56, GGT1, CFLAR, VASH2
